Organism: Xenopus laevis
Source: Alliance of Genome Resources disease annotations
Evidence codes: IEA electronic annotation

Associated genes (2):
- cox14.L (cytochrome c oxidase assembly factor COX14 L homeolog): implicated via orthology, IEA based on COX14 (Hsa)
- cox14.S (cytochrome c oxidase assembly factor COX14 S homeolog): implicated via orthology, IEA based on COX14 (Hsa)

Disease: mitochondrial complex IV deficiency nuclear type 10
A COX deficiency, benign infantile mitochondrial myopathy that has material basis in homozygous mutation in the COX14 gene on chromosome 12q13.12.
Identifier: DOID:0070496
Synonyms: MC4DN10
Parent terms: is a autosomal recessive disease; is a COX deficiency, benign infantile mitochondrial myopathy
